Organism: Homo sapiens
Source: Enrichr library PFOCR Pathways 2023
Set type: genes read from a pathway figure of a published paper
Resource: https://pfocr.wikipathways.org/

Genes (9):
- SREBF1 (sterol regulatory element binding transcription factor 1)
- HMGCR (3-hydroxy-3-methylglutaryl-CoA reductase)
- HSD3B7 (hydroxy-delta-5-steroid dehydrogenase, 3 beta- and steroid delta-isomerase 7)
- LDLR (low density lipoprotein receptor)
- PDE8B (phosphodiesterase 8B)
- LDLRAP1 (low density lipoprotein receptor adaptor protein 1)
- INSIG2 (insulin induced gene 2)
- PCSK9 (proprotein convertase subtilisin/kexin type 9)
- DHCR7 (7-dehydrocholesterol reductase)

Set: PMC4058013 F3
Study: PMC4058013
